Organism: Homo sapiens
Source: Enrichr library Jensen COMPARTMENTS
Set type: proteins located in a subcellular compartment
Resource: http://compartments.jensenlab.org/

Genes (130):
ADAMDEC1, AFDN, AICDA, AP4M1, B2M, BCL2L1, BCL6, BLK, BORA, C3, C3W5P5, C8G, CCDC112, CCND1, CCND2, CCNG2, CD19, CD2, CD22, CD27, CD34, CD37, CD38, CD3G, CD4,
CD40, CD40LG, CD5, CD58, CD6, CD69, CD70, CD72, CD74, CD79A, CD79B, CD81, CD8A, CD93, CMTM7, CR1, CR2, CSF2, CXCL9, DDX41, DERL2, DNTT, DUSP5, EGR1, ENTPD1,
FAM120B, FCER2, FCGR2A, FCGR2B, FCRL5, FCRLA, FGR, FYN, GLYR1, H2AC12, HCLS1, IFNG, IL10, IL1A, IL2, IL3, IL4, IL5, IL5RA, IL6, IL7, IRF4, ITGAL, ITGAM, ITGAX,
JCHAIN, KITLG, KLHL27, LCK, LYN, LYVE1, MME, MS4A1, MYC, NBPF10, NELFCD, NFKBID, NPB, NR4A1, PAX5, PER1, PGM3, PHAX, PLCG2, POU2AF1, PPARGC1B, PRDM1, PREB, PTPRC, RAG1,
RAG2, REL, RPL10A, SDC1, SELL, SLA, SLC22A16, SLC7A3, SND1-IT1, SNX18, SPIB, SPN, SPPL2A, STAP2, SYK, TAF10, TAX1BP1, TFRC, TGFB1, THY1, TLR9, TMPO, TNFRSF13C, TNFSF13B, TNP1,
TREML1, VPREB1, XBP1, ZAP70, ZFP36L1

Gene list: IgM B cell receptor complex
